Organism: Homo sapiens
Source: Harmonizome dataset HMDB Metabolites of Enzymes
Set type: metabolite
Association: protein-metabolite associations by manual literature curation
Measurement: association by literature curation

Genes (34):
- CD36 (CD36 molecule (CD36 blood group))
- DGAT2 (diacylglycerol O-acyltransferase 2)
- LIPE (lipase E, hormone sensitive type)
- CPT1A (carnitine palmitoyltransferase 1A)
- CES1 (carboxylesterase 1)
- APOC3 (apolipoprotein C3)
- LIPF (lipase F, gastric type)
- APOA4 (apolipoprotein A4)
- MTTP (microsomal triglyceride transfer protein)
- MOGAT1 (monoacylglycerol O-acyltransferase 1)
- CPT2 (carnitine palmitoyltransferase 2)
- CPT1B (carnitine palmitoyltransferase 1B)
- MOGAT3 (monoacylglycerol O-acyltransferase 3)
- PNPLA4 (patatin like domain 4, phospholipase and triacylglycerol lipase)
- LIPC (lipase C, hepatic type)
- PNLIPRP1 (pancreatic lipase related protein 1)
- SLC27A1 (solute carrier family 27 member 1)
- APOA1 (apolipoprotein A1)
- PNLIPRP2 (pancreatic lipase related protein 2 (gene/pseudogene))
- MOGAT2 (monoacylglycerol O-acyltransferase 2)
- PNLIP (pancreatic lipase)
- APOB (apolipoprotein B)
- PLB1 (phospholipase B1)
- APOE (apolipoprotein E)
- LPL (lipoprotein lipase)
- APOA5 (apolipoprotein A5)
- LIPG (lipase G, endothelial type)
- P4HB (prolyl 4-hydroxylase subunit beta)
- CETP (cholesteryl ester transfer protein)
- DGAT1 (diacylglycerol O-acyltransferase 1)
- CEL (carboxyl ester lipase)
- MGLL (monoglyceride lipase)
- LIPA (lipase A, lysosomal acid type)
- PNPLA3 (patatin like domain 3, 1-acylglycerol-3-phosphate O-acyltransferase)

Gene list: TG(18:3(9Z,12Z,15Z)/20:0/22:6(4Z,7Z,10Z,13Z,16Z,19Z))
Link: http://www.hmdb.ca/metabolites/HMDB55181
